Organism: Homo sapiens
Source: DisGeNET, curated associations
Class: Disease or Syndrome

Associated genes (5):
- GH1 (growth hormone 1): score 0.40; CTD; 1 papers
- SOD1 (superoxide dismutase 1): score 0.31; CTD; 1 papers
- CAT (catalase): score 0.30; CTD; 1 papers
- NOS2 (nitric oxide synthase 2): score 0.30; CTD; 1 papers
- SOD2 (superoxide dismutase 2): score 0.30; CTD; 1 papers

Disease: Turner Syndrome
UMLS: C0041408
